# MP:0005598 decreased ventricle muscle contractility

Organism: Mus musculus
Source: Enrichr library MGI Mammalian Phenotype 2017
Set type: genes associated with a phenotype

Genes (66):
Aars1 Ace2 Adcy6 Adipoq Adm Akap13 Alpk3 Apln Atp2a2 Cap2 Casq2 Cav1 Cav3 Cdc42 Cert1 Cnot3 Col1a1 Cox7a1 Crem Csrp3 Des Dnm1l Fhod3 Fkbp1a Gipc1
Gja1 Grk2 Hbegf Hey2 Hprt1 Hspb8 Idua Il18 Irx4 Klf15 Lama4 Lmna Map3k1 Mb Mef2c Mybpc3 Myh6 Myl2 Ndufs6 Nkx2-5 Nol3 Nrg1 Pax3 Pdlim3 Plat
Ppargc1a Ptpn11 Ryr2 Slc4a1 Sod2 Tbx20 Thbs4 Thra THUMPD3-AS1 Timp3 Tnnt2 Ttn Txnip Vav3 Vcl Zfpm2
